Organism: Rattus norvegicus
Source: Gene Ontology annotations
Aspect: biological process
Evidence codes: IDA direct assay; IEA electronic annotation; IMP mutant phenotype; ISO sequence orthology; ISS sequence or structural similarity

Genes annotated directly (8):
- Abca2 (ATP binding cassette subfamily A member 2): acts upstream of, ISO | involved in, IMP (occurs in hippocampal neuron) PMID:22086926
- Casp3 (caspase 3): involved in, IDA PMID:17553422; IEA; ISO
- Clu (clusterin): involved in, ISS; ISO
- Csnk1e (casein kinase 1, epsilon): involved in, IDA PMID:17360493
- Lrrtm3 (leucine rich repeat transmembrane neuronal 3): acts upstream of or within, ISO
- Picalm (phosphatidylinositol binding clathrin assembly protein): involved in, ISS; ISO
- Rela (RELA proto-oncogene, NF-kB subunit): acts upstream of, ISO
- Sp1 (Sp1 transcription factor): acts upstream of, ISO

Genes annotated directly: involved in, IEA; ISO (4):
- Epha4 (Eph receptor A4)
- Gsap (gamma-secretase activating protein)
- Reck (reversion-inducing-cysteine-rich protein with kazal motifs)
- Slc2a13 (solute carrier family 2 member 13)

Genes annotated directly: involved in, ISO (10):
Abcg1, Apoe, Chrna7, Efna1, Gsk3a, Ifng, Ifngr1, Mir206, Rock2, Tnf

GO term: positive regulation of amyloid-beta formation
Any process that activates or increases the frequency, rate or extent of amyloid-beta formation.
Identifier: GO:1902004
Synonyms: positive regulation of beta-amyloid formation; up regulation of beta-amyloid formation; up-regulation of beta-amyloid formation; upregulation of beta-amyloid formation
Parent terms: is a regulation of amyloid-beta formation; is a positive regulation of amyloid precursor protein catabolic process
Regulates: positively regulates amyloid-beta formation
